Organism: Rattus norvegicus
Source: Alliance of Genome Resources disease annotations
Evidence codes: IEA electronic annotation

Associated genes (1):
- Cntnap1 (contactin associated protein 1): implicated via orthology, IEA based on CNTNAP1 (Hsa)

Disease: congenital hypomyelinating neuropathy 3
A congenital hypomyelinating neuropathy characterized by polyhydramnios, severe hypotonia, profoundly impaired psychomotor development, severely decreased nerve conduction properties, hypomyelination, and cerebral and cerebellar atrophy that has material basis in homozygous or compound heterozygous mutation in the CNTNAP1 gene on chromosome 17q21. Contractures may also manifest.
Identifier: DOID:0070680
Synonyms: CHN3
Parent terms: is a autosomal recessive disease; is a congenital hypomyelinating neuropathy
